Organism: Homo sapiens
Source: Probes & Drugs

Targets (5):
- AMPC: biochemical pActivity 5.4
- TSHR (thyroid stimulating hormone receptor): biochemical pActivity 4.4
- RORC (RAR related orphan receptor C): biochemical pActivity 4.45
- LMNA (lamin A/C): biochemical pActivity 4.7
- HTT (huntingtin): biochemical pActivity 4.9

Compound: WAY-345160
